StemCell_Jaitin06_49genes
Homo sapiens, GeneSigDB

TABLE 3. Gene expression levels from microarray experiments a Naming convention by HUGO (http://www.gene.ucl.ac.uk/nomenclature).

Tissue: Stem Cell
Study organism: Human
Platform: Custom cDNA Array
Source paper: PMID 16479007, Table31

Genes (49):
B2M, C4B, CASP1, CASP10, CASP4, CASP7, CDKN3, DAD1, EEF1B2, EIF2AK2, EIF4B, GBP1, HLA-F, IFI16, IFI35, IFI44L, IFI6, IFIH1, IFIT1, IFIT3, IL6, IRF1, IRF7, IRF9, ISG15,
MMP13, MORF4, MX1, MX2, MYD88, OAS1, OAS2, ODC1, PLAAT4, PSMB10, PSMB8, PSMB9, PSME2, RIGI, RSAD2, SP110, STAT1, STAT2, STK17A, TLR3, TNFSF10, TSPAN8, UBA7, USP18
